Organism: Drosophila melanogaster
Source: Gene Ontology annotations
Aspect: cellular component
Evidence codes: IEA electronic annotation

Genes annotated directly (1):
- Rbm13 (RNA-binding motif protein 13): part of, IEA

Further genes annotated to more specific terms (79):
- CG18178 (uncharacterized protein)
- Noc1 (Nucleolar complex protein 1)
- Fib (Fibrillarin)
- ppan (peter pan)
- CG7006 (uncharacterized protein)
- l(2)k09022 (lethal (2) k09022)
- CG4554 (uncharacterized protein)
- CG32344 (uncharacterized protein)
- CG1789 (uncharacterized protein)
- CG7275 (uncharacterized protein)
- CG7728 (uncharacterized protein)
- Sas10 (Something about silencing 10)
- CG9107 (uncharacterized protein)
- RpS9 (Ribosomal protein S9)
- wcd (wicked)
- RpS8 (Ribosomal protein S8)
- Nnp-1 (Nnp-1)
- CG6724 (uncharacterized protein)
- CG13097 (uncharacterized protein)
- Aatf (Apoptosis antagonizing transcription factor)
- CG6769 (uncharacterized protein)
- Rtc1 (Rtc1)
- CG2972 (uncharacterized protein)
- Bka (Bekka)
- RpS6 (Ribosomal protein S6)
- l(3)07882 (lethal (3) 07882)
- CG1542 (uncharacterized protein)
- RIOK1 (RIO kinase 1)
- CG11837 (uncharacterized protein)
- CG4866 (uncharacterized protein)
- CG4364 (uncharacterized protein)
- RIOK2 (RIO kinase 2)
- Nop56 (Nop56)
- Rrp5 (Ribosomal RNA Processing 5)
- l(2)05287 (lethal (2) 05287)
- CG1671 (uncharacterized protein)
- CG11030 (uncharacterized protein)
- dbe (dribble)
- CG3527 (uncharacterized protein)
- l(2)34Fd (lethal (2) 34Fd)
- LTV1 (LTV1 ribosome biogenesis factor)
- CG3008 (uncharacterized protein)
- Rlb1 (Rlb1)
- RpS27A (Ribosomal protein S27A)
- CG12325 (uncharacterized protein)
- CG8064 (uncharacterized protein)
- l(2)k09848 (lethal (2) k09848)
- U3-55K (U3 small nuclear riboprotein factor 55K)
- CG8939 (uncharacterized protein)
- Mat89Ba (Maternal transcript 89Ba)
- CG16753 (uncharacterized protein)
- l(3)72Dn (lethal (3) 72Dn)
- Tsr1 (Tsr1 ribosome assembly factor)
- RpLP0-like (Ribosomal protein LP0-like)
- l(1)G0020 (lethal (1) G0020)
- CG2260 (uncharacterized protein)
- CG10909 (uncharacterized protein)
- CG8461 (uncharacterized protein)
- nop5 (nop5)
- CG3735 (uncharacterized protein)
- Noc3 (Nucleolar complex protein 3)
- bys (by S6)
- hoip (hoi-polloi)
- Ip259 (Intronic Protein 259)
- CG6712 (uncharacterized protein)
- CG11123 (uncharacterized protein)
- RpS12 (Ribosomal protein S12)
- CG5645 (uncharacterized protein)
- CG17652 (uncharacterized protein)
- RpS7 (Ribosomal protein S7)
- CG32409 (uncharacterized protein)
- RpS13 (Ribosomal protein S13)
- CG2875 (uncharacterized protein)
- CG7246 (uncharacterized protein)
- CG9799 (uncharacterized protein)
- CG5033 (uncharacterized protein)
- CG12301 (uncharacterized protein)
- CG11920 (uncharacterized protein)
- Noc2 (Nucleolar complex protein 2)

GO term: preribosome
Any complex of pre-rRNAs, ribosomal proteins, and associated proteins formed during ribosome biogenesis.
Identifier: GO:0030684
Parent terms: is a ribonucleoprotein complex
Child terms with annotated genes: 90S preribosome (27); preribosome, large subunit precursor (19); preribosome, small subunit precursor (11); small-subunit processome (47)
